Organism: Drosophila melanogaster
Source: Alliance of Genome Resources curated wild-type expression

Genes expressed here (3):
- Chi (Chip): (adult stage, immunohistochemistry) PMID:17276922
- tup (tailup): (adult stage, immunohistochemistry) PMID:17276922
- vvl (ventral veins lacking): (adult stage, immunohistochemistry) PMID:17276922

Structure: adult antennal lobe projection neuron VA7m lPN
Adult uniglomerular antennal lobe projection neuron from the lateral neuroblast (ALl1) dorsal hemilineage with dendrites that mainly innervate antennal lobe glomerulus VA7m (Bates et al., 2020). The axons of these neurons innervate the lateral horn. There are around three of these per hemisphere, they fasciculate with the medial antennal lobe tract and they are cholinergic (Bates et al., 2020).
Identifier: FBbt:00067365
Synonyms: VA7m lPN; VA7m_lPN
Parent terms: is a adult uniglomerular antennal lobe projection neuron lPN; is a adult olfactory projection neuron; is a adult antennal lobe projection neuron to lateral horn; is a adult cholinergic neuron; is a medial antennal lobe tract projection neuron
